# Olaparib

Organism: Homo sapiens
Source: DSigDB
Evidence: ChEMBL activity

Targets (1):
- PARP1 (poly(ADP-ribose) polymerase 1)
